Organism: Homo sapiens
Source: Enrichr library PheWeb 2019
Set type: genes mapped to variants associated with a trait
Resource: http://pheweb.sph.umich.edu/

Genes (31):
- CNOT6L (CCR4-NOT transcription complex subunit 6 like)
- NRG3 (neuregulin 3)
- CXCL13 (C-X-C motif chemokine ligand 13)
- RP11-723G8.2
- ZFP2 (ZFP2 zinc finger protein)
- CTNNA3 (catenin alpha 3)
- MBOAT7 (membrane bound acylglycerophosphatidylinositol O-acyltransferase MBOAT7)
- CSMD1 (CUB and Sushi multiple domains 1)
- ZNF454 (zinc finger protein 454)
- CCER1 (coiled-coil glutamate rich protein 1)
- COG5 (component of oligomeric golgi complex 5)
- RCN1 (reticulocalbin 1)
- JAG1 (jagged canonical Notch ligand 1)
- TBC1D22A (TBC1 domain family member 22A)
- BOD1L1 (biorientation of chromosomes in cell division 1 like 1)
- CALB1 (calbindin 1)
- SLC6A6 (solute carrier family 6 member 6)
- CENPU (centromere protein U)
- RP11-286N22.8
- CHL1 (cell adhesion molecule L1 like)
- CPSF7 (cleavage and polyadenylation specific factor 7)
- PLPP4 (phospholipid phosphatase 4)
- NLRP11 (NLR family pyrin domain containing 11)
- NKD2 (NKD inhibitor of Wnt signaling pathway 2)
- ASIC2 (acid sensing ion channel subunit 2)
- RP11-986E7.7
- NTSR1 (neurotensin receptor 1)
- CLVS1 (clavesin 1)
- GGT5 (gamma-glutamyltransferase 5)
- WDR93 (WD repeat domain 93)
- PIK3R1 (phosphoinositide-3-kinase regulatory subunit 1)

Gene list: Other abnormal glucose
